# cGMP-dependent protein kinase activity

Organism: Bos taurus
Source: Gene Ontology annotations
Aspect: molecular function
Evidence codes: IEA electronic annotation; ISS sequence or structural similarity; TAS traceable author statement

cGMP dependent catalysis of the reaction: ATP + a protein = ADP + a phosphoprotein.

Genes annotated directly (3):
- A0AAF6ZA83: enables, IEA
- PRKG1 (protein kinase cGMP-dependent 1): enables, TAS; IEA; ISS
- PRKG2 (protein kinase cGMP-dependent 2): enables, IEA

Identifier: GO:0004692
Parent terms: is a cyclic nucleotide-dependent protein kinase activity
